Organism: Homo sapiens
Source: Harmonizome dataset GeneSigDB Published Gene Signatures
Set type: PubMedID
Association: gene-PubMedID associations by PubMedID of publication reporting gene signature
Measurement: association by data aggregation

Genes (26):
EFNA4, YWHAZ, PCBP2, TRADD, TMSB4X, PRDX1, SF1, PTPN9, SOX3, CSTB, RPS15, IL11RA, CASP10, FLII, RPL13A, CDC14A, PCDH1, ARHGAP5, BSG, AFP, IRF3, HIVEP2, CNBP, FKBP8, IQGAP1,
MMP14

Gene list: 15126347-Table4
Study: PMID:15126347
Link: http://genesigdb.org/genesigdb/signaturedetail.jsp?signatureId=15126347-Table4
